# regulation of ribosome biogenesis

Organism: Arabidopsis thaliana
Source: Gene Ontology annotations
Aspect: biological process
Evidence codes: IGI genetic interaction; IMP mutant phenotype; ISS sequence or structural similarity

Any process that modulates the rate, frequency or extent of ribosome biogenesis. Ribosome biogenesis is the cellular process that results in the biosynthesis of constituent macromolecules, assembly, and arrangement of constituent parts of ribosome subunits.

Genes annotated directly (5):
- emb2734 (ARM repeat superfamily protein): acts upstream of or within, IMP PMID:32086364
- AT5G14520 (pescadillo-like protein): acts upstream of or within, ISS PMID:23909681
- OLI2 (S-adenosyl-L-methionine-dependent methyltransferases superfamily protein): involved in, IMP PMID:29375609
- AT1G63980 (D111/G-patch domain-containing protein): involved in, IMP PMID:29375609
- PRMT3 (protein arginine methyltransferase 3): involved in, IGI with PRMT3 PMID:39375381

Further genes annotated to more specific terms (3):
AT1G08410, AT4G31420, FZF

Identifier: GO:0090069
Parent terms: is a regulation of cellular component biogenesis
Regulates: regulates ribosome biogenesis
Child terms with annotated genes: positive regulation of ribosome biogenesis (3)
